Relations of Homo sapiens PDLIM5 in MSigDB transcription factor motif sets, through Pathway Commons

PDLIM5 has its expression controlled by ELK1; HNF1A; HSF2; MEF2A; PDX1; POU1F1; SRF.